ubiquitin-dependent protein catabolic process via the multivesicular body sorting pathway
Candida albicans SC5314, Gene Ontology annotations

The chemical reactions and pathways resulting in the breakdown of a protein or peptide covalently tagged with ubiquitin, via the multivesicular body (MVB) sorting pathway; ubiquitin-tagged proteins are sorted into MVBs, and delivered to a lysosome/vacuole for degradation.

Identifier: GO:0043162
Synonyms: ubiquitin-dependent protein breakdown via the multivesicular body pathway; ubiquitin-dependent protein catabolic process via the MVB pathway; ubiquitin-dependent protein catabolism via the MVB pathway; ubiquitin-dependent protein degradation via the multivesicular body pathway
Parent terms: is a ubiquitin-dependent protein catabolic process
Child terms with annotated genes: protein transport to vacuole involved in ubiquitin-dependent protein catabolic process via the multivesicular body sorting pathway (14)
Aspect: biological process
Evidence codes: IBA biological aspect of ancestor

Genes annotated directly (1):
- VPS4 (AAA family ATPase): involved in, IBA

Further genes annotated to more specific terms (13):
- BRO1 (Bro1p)
- CAALFM_C402920WA (uncharacterized protein)
- CSU57
- GGA2 (phosphatidylinositol 4-phosphate-binding protein)
- HSE1 (ESCRT-0 subunit protein)
- SNF7 (ESCRT-III subunit protein)
- VPS2 (ESCRT-III subunit protein)
- VPS20 (ESCRT-III subunit protein)
- VPS22 (ESCRT-II subunit protein)
- VPS24 (ESCRT-III subunit protein)
- VPS27 (ESCRT-0 subunit protein)
- VPS28 (ESCRT-I subunit protein)
- VPS36 (ESCRT-II subunit protein)
